Organism: Mus musculus
Source: Gene Ontology annotations
Aspect: biological process
Evidence codes: IEA electronic annotation; ISO sequence orthology; ISS sequence or structural similarity

Genes annotated directly (2):
- Nme7 (NME/NM23 family member 7): involved in, IEA; ISO
- Eml2: involved in, ISS; IEA; ISO

Further genes annotated to more specific terms (9):
- Dctn1 (dynactin 1)
- Git1 (GIT ArfGAP 1)
- Hspa1a (heat shock protein family A (Hsp70) member 1A)
- Mecp2 (methyl CpG binding protein 2)
- Pde4dip (phosphodiesterase 4D interacting protein (myomegalin))
- Hspa1b (heat shock protein family A (Hsp70) member 1B)
- Arhgef7 (Rho guanine nucleotide exchange factor)
- Pak1 (p21 (RAC1) activated kinase 1)
- Ckap5 (cytoskeleton associated protein 5)

GO term: regulation of microtubule nucleation
Any process that modulates the rate, frequency or extent of microtubule nucleation. Microtubule nucleation is the 'de novo' formation of a microtubule, in which tubulin heterodimers form metastable oligomeric aggregates, some of which go on to support formation of a complete microtubule. Microtubule nucleation usually occurs from a specific site within a cell.
Identifier: GO:0010968
Parent terms: is a regulation of microtubule polymerization
Regulates: regulates microtubule nucleation
Child terms with annotated genes: positive regulation of microtubule nucleation (8); negative regulation of microtubule nucleation (1)
